Glycosylphosphatidylinositol transamidase complex
Homo sapiens, HGNC gene groups

References: PMID:30914202, PMID:35165458.

Identifier: HGNC group 1951

Members (5):
- GPAA1 (glycosylphosphatidylinositol anchor attachment 1)
- PIGK (phosphatidylinositol glycan anchor biosynthesis class K)
- PIGS (phosphatidylinositol glycan anchor biosynthesis class S)
- PIGT (phosphatidylinositol glycan anchor biosynthesis class T)
- PIGU (phosphatidylinositol glycan anchor biosynthesis class U)
